Organism: Homo sapiens
Source: miEAA, miRPathDB GO Biological process mature

microRNAs (30):
hsa-miR-199a-5p, hsa-miR-126-3p, hsa-miR-518c-3p, hsa-miR-29a-3p, hsa-miR-200c-3p, hsa-miR-125a-5p, hsa-miR-128-2-5p, hsa-miR-125b-5p, hsa-miR-133a-3p, hsa-miR-133b, hsa-miR-214-3p, hsa-miR-138-5p, hsa-miR-1181, hsa-miR-21-5p, hsa-miR-148a-3p, hsa-miR-34a-3p, hsa-miR-29b-3p, hsa-miR-16-5p, hsa-miR-429, hsa-miR-200a-3p, hsa-miR-3617-5p, hsa-miR-625-3p, hsa-miR-155-5p, hsa-miR-92a-1-5p, hsa-miR-145-5p,
hsa-miR-641, hsa-miR-22-3p, hsa-miR-34a-5p, hsa-miR-128-1-5p, hsa-miR-451a

microRNA set: regulation of proteolysis
